Organism: Homo sapiens
Source: miEAA, GO Annotations indirect mature

microRNAs (100):
hsa-miR-6500-3p, hsa-miR-3926, hsa-miR-661, hsa-miR-6780a-5p, hsa-miR-1273h-5p, hsa-miR-6501-3p, hsa-miR-766-3p, hsa-miR-6720-5p, hsa-miR-4728-5p, hsa-miR-655-5p, hsa-miR-3689c, hsa-miR-451b, hsa-miR-3614-5p, hsa-miR-7106-5p, hsa-miR-4421, hsa-miR-7703, hsa-miR-6849-3p, hsa-miR-548c-3p, hsa-miR-155-5p, hsa-miR-5189-5p, hsa-miR-550a-3p, hsa-miR-3190-5p, hsa-miR-149-3p, hsa-miR-122-5p, hsa-miR-203b-3p,
hsa-miR-30c-1-3p, hsa-miR-3667-5p, hsa-miR-6884-5p, hsa-miR-200c-5p, hsa-miR-423-3p, hsa-miR-665, hsa-miR-4736, hsa-miR-1827, hsa-miR-6785-5p, hsa-miR-24-3p, hsa-miR-4793-3p, hsa-miR-6893-5p, hsa-miR-4649-3p, hsa-miR-6799-5p, hsa-let-7e-5p, hsa-miR-1285-3p, hsa-miR-6825-5p, hsa-let-7g-5p, hsa-miR-3689a-3p, hsa-let-7b-5p, hsa-miR-10b-5p, hsa-let-7f-5p, hsa-miR-3122, hsa-miR-3927-3p, hsa-miR-6777-5p,
hsa-miR-101-3p, hsa-miR-6889-5p, hsa-miR-485-5p, hsa-miR-374b-5p, hsa-miR-1537-3p, hsa-miR-4458, hsa-miR-6831-5p, hsa-let-7c-5p, hsa-miR-4725-5p, hsa-miR-612, hsa-miR-940, hsa-miR-6512-3p, hsa-let-7a-5p, hsa-miR-484, hsa-miR-6513-5p, hsa-miR-30b-3p, hsa-miR-4451, hsa-miR-887-5p, hsa-miR-508-5p, hsa-miR-3689b-3p, hsa-miR-4696, hsa-miR-5699-3p, hsa-miR-6808-5p, hsa-miR-383-5p, hsa-let-7d-5p,
hsa-miR-582-5p, hsa-miR-196a-3p, hsa-miR-3929, hsa-miR-3187-5p, hsa-miR-10a-5p, hsa-miR-16-5p, hsa-miR-339-5p, hsa-miR-939-3p, hsa-miR-6779-5p, hsa-miR-5694, hsa-miR-548s, hsa-miR-450a-1-3p, hsa-miR-4478, hsa-miR-30c-2-3p, hsa-miR-3913-5p, hsa-miR-6860, hsa-miR-98-5p, hsa-miR-218-5p, hsa-miR-6788-5p, hsa-miR-6771-3p, hsa-let-7i-5p, hsa-miR-6883-5p, hsa-miR-4500, hsa-miR-7160-5p, hsa-miR-4655-5p

microRNA set: lead ion transmembrane transporter activity (GO:0015094)
